Organism: Xenopus tropicalis
Source: Gene Ontology annotations
Aspect: biological process
Evidence codes: IBA biological aspect of ancestor

Genes annotated directly (1):
- sh3tc2 (SH3 domain and tetratricopeptide repeats 2): involved in, IBA

Further genes annotated to more specific terms (2):
zpr1, gripap1

GO term: regulation of intracellular protein transport
Any process that modulates the frequency, rate or extent of the directed movement of proteins within cells.
Identifier: GO:0033157
Parent terms: is a regulation of intracellular transport; is a regulation of protein transport
Regulates: regulates intracellular protein transport
Child terms with annotated genes: regulation of protein import into nucleus (1); positive regulation of intracellular protein transport (1); regulation of endosome to plasma membrane protein transport (1)
